Gene list: Ceftriaxone
Species: Homo sapiens
Database: Harmonizome dataset DrugBank Drug Targets
Description: A cephalosporin compound having 2-(2-amino-1,3-thiazol-4-yl)-2-(methoxyimino)acetylamino and [(2-methyl-5,6-dioxo-1,2,5,6-tetrahydro-1,2,4-triazin-3-yl)sulfanyl]methyl side-groups. (Chemical Entities of Biological Interest Ontology, CHEBI_29007)
Link: http://www.drugbank.ca/drugs/DB01212
Set type: drug
Association: protein-drug associations by manual literature curation
Measurement: association by literature curation

Genes (7):
- ALB (albumin)
- GLUL (glutamate-ammonia ligase)
- SLC15A1 (solute carrier family 15 member 1)
- SLC15A2 (solute carrier family 15 member 2)
- SLC22A11 (solute carrier family 22 member 11)
- SLC22A6 (solute carrier family 22 member 6)
- SLC22A8 (solute carrier family 22 member 8)
